Organism: Saccharomyces cerevisiae
Source: TFLink, small-scale evidence

Targets (1):
- FLO11 (Flo11p): proximity labelling technology [Yeastract]; PMID 25009286, 24170807

Transcription factor: MFG1 (Mfg1p)
